Organism: Caenorhabditis elegans
Source: WormEnrichr library RNAi Phenotypes WormBase 2018
Set type: genes associated with a phenotype

Genes (98):
aass-1 aat-8 acdh-13 acs-5 acy-3 adsl-1 aka-1 akt-1 akt-2 ant-1.1 ant-1.3 ant-1.4 asm-3 C42C1.3 C47E12.2 cacn-1 cox-6A cox-6B cox-6C cyc-2.1 cyp-33E2 daf-2 dld-1 egl-18 eif-2Bdelta
elt-6 ent-1 ent-2 epc-1 F13B6.1 F21D5.4 F21D5.5 F21D5.6 F42A6.1 F56D5.5 glct-6 gldi-9 grl-19 ints-6 inx-8 inx-9 K07H8.8 K12H4.5 mars-1 mfsd-8.3 mrpl-1 mrpl-12 mrpl-46 mrps-33 mrps-9
ndua-5 ndub-6 nduc-2 nduf-2.2 nduf-9 ndus-8 nuo-3 nuo-4 ogdh-1 pat-4 phb-1 phb-2 prx-11 prx-13 prx-5 pxmp-4 qars-1 R10H10.7 ral-1 rpl-34 rps-23 rps-5 sgk-1 skpo-3 spe-26
spl-1 T05A1.5 T28A8.6 T28D6.4 tes-1 tsr-2 ttr-5 tufm-1 ubc-6 W03G1.5 wdr-5.1 Y39A3CL.4 Y45F10D.7 Y53G8AL.3 Y53G8AR.8 Y55H10A.2 Y57G11C.1147 Y69A2AR.19 Y71H2AM.1 Y71H2AM.20 Y82E9BR.14 Y82E9BR.22 yars-2

Set: paraquat resistant WBPhenotype:0000461
